# intracellular anatomical structure

Organism: Bos taurus
Source: Gene Ontology annotations
Aspect: cellular component
Further genes annotated only to more specific terms: 12793
Evidence codes: ISS sequence or structural similarity

A component of a cell contained within (but not including) the plasma membrane. In eukaryotes it includes the nucleus and cytoplasm.

Genes annotated directly (2):
- ANXA5 (annexin A5): located in, ISS
- PRKRA (protein activator of interferon induced protein kinase EIF2AK2): located in, ISS

Identifier: GO:0005622
Synonyms: internal to cell; intracellular; protoplasm
Parent terms: is a cellular anatomical structure
Child terms with annotated genes: exosome (RNase complex) (16); cytoplasm (9290); inclusion body (27); proteasome core complex, beta-subunit complex (10); proteasome accessory complex (24); mismatch repair complex (7); methyltransferase complex (89); intracellular organelle (11062)
